# Plasmacytosis

Organism: Homo sapiens
Source: Enrichr library DisGeNET
Set type: genes associated with a disease
Resource: https://www.disgenet.org

Genes (14):
ALB B2M CHL1 CKS1B CRP DOCK8 IL6 MYC NCAM1 RASSF1 RCHY1 STAT3 TGM2 TRAF3
